GO term: L-glutamate dehydrogenase (NAD+) activity
Species: Drosophila melanogaster
Database: Gene Ontology annotations
Description: Catalysis of the reaction: L-glutamate + NAD+ + H2O = 2-oxoglutarate + NH4+ + NADH + H+.
Identifier: GO:0004352
Parent terms: is a L-glutamate dehydrogenase [NAD(P)+] activity
Aspect: molecular function
Evidence codes: IBA biological aspect of ancestor; IDA direct assay; IEA electronic annotation; IMP mutant phenotype

Genes annotated directly (2):
- Gdh (Glutamate dehydrogenase): enables, IDA; IDA PMID:38739777; IDA PMID:4384995; IDA PMID:6810872; 2 more
- bb8 (big bubble 8): enables, IMP PMID:38020911; IBA; IEA
